Organism: Homo sapiens
Source: Rat Genome Database disease ontology annotations
Evidence codes: IEP expression pattern; ISO sequence orthology

Genes annotated directly (2):
- NOTCH1 (notch receptor 1): ISO PMID:20056840
- MIR17 (microRNA 17): IEP PMID:30598338

Further genes annotated to more specific terms (82):
A2M, ACE, ADA, AGER, ALDOB, ALOX15, BAP1, BECN1, C5, CALB2, CCL2, CCL4L2, CCN2, CD40, CD40LG, CEBPB, CLEC4M, COL3A1, CSF3, CTNNB1, DNMT1, EDN1, ERN1, ESR1, ESR2,
F10, F2, F3, F5, FGF10, FOXP1, GP1BA, GP1BB, GSK3B, GSTP1, GUSB, ICAM1, IFNG, IGF2BP3, IL27, IL6, ITGAM, ITGB2, JAK2, KL, LATS1, LATS2, MCAM, MECOM, MIR155,
MIR21, MLANA, MLH1, MUC1, NPPA, PDPN, PECAM1, PF4, PIK3R1, PLAT, PLAU, PLAUR, PRG2, PTEN, PTGIS, SERPINC1, SERPIND1, SERPINE1, SERPINF1, SERPINH1, SLC2A1, TGFB1, TLR2, TMEM67, TNF,
TNFAIP6, TRAF7, TREM1, VIM, WT1, XBP1, XDH

Disease: Peritoneal Diseases
Pathological processes involving the PERITONEUM.
Identifier: DOID:9006175
Synonyms: disease of peritoneum; Peritoneal Disease
Parent terms: is a gastrointestinal system disease
Child terms with annotated genes: mesenteric vascular occlusion (4); peritonitis (41); Peritoneal Neoplasms (19); Peritoneal Fibrosis (18); Mesenteric Ischemia (4); Pneumoperitoneum (2); Hemoperitoneum (1)
